# Trichoepithelioma multiple familial 1

Organism: Homo sapiens
Source: Enrichr library Rare Diseases AutoRIF ARCHS4 Predictions
Set type: genes associated with a disease
Resource: https://amp.pharm.mssm.edu/geneshot/

Genes (200):
EHBP1L1, ISY1-RAB43, DNM2, SMAP2, TRAPPC10, PARP12, RASSF5, NCF4, GAK, UNC13D, SIGLEC9, KDM2A, TRIM25, ITGAX, MYO1G, APBB1IP, TNIP1, STAT6, PTAFR, RELT, RELB, ARHGAP27, COTL1, CRTC2, IL16,
NFKB2, OSCAR, TRIM22, TNFRSF1B, CORO1A, NCKAP1L, VASP, RAPGEF1, IKZF1, PARP14, HCK, CTSS, VSIR, RASGRP2, ADGRE5, WAS, IL4R, ARHGAP25, ANXA11, ARRB2, CD4, LSP1, SBNO2, CYTH4, TMC8,
ARHGAP9, SH3BP1, WIPF1, TNFRSF14, TRAPPC14, PPP6R1, FBRS, TYK2, ICAM3, NFAM1, HLA-A, RAC2, TLR2, PPM1M, PARP10, ABCA7, KLF13, PIK3R5, ELL, ZDHHC18, CD53, DENND4B, LRP10, EVI2B, NCF1B,
ADAM8, STK40, BCL3, LYN, RGS14, LCP2, IRF9, RUNX3, CSF2RB, TLN1, ARHGAP4, TAGAP, GNAI2, CYTH1, PIK3CD, LCP1, JAK3, DENND1C, DOK3, RNF213, TCIRG1, APOBR, MGAT1, GRK6, FGD3,
PTPN6, GMIP, ABTB1, DOCK2, OGFR, LILRB3, TEP1, PPP1R18, MYO9B, ARAP1, IL10RA, MSN, SELPLG, MAP3K3, HCLS1, RASAL3, FGR, MOB3A, EML3, BTN3A3, TAP1, UNC93B1, HELZ2, LITAF, NOD2,
AP5B1, RPS6KA1, GPSM3, CTDSP1, CFP, TYMP, ARHGAP45, HLA-B, TNFAIP2, RIN3, NADK, ARPC1B, PSD4, SHKBP1, PILRA, CDC42SE1, FMNL1, PLCB2, LILRB2, STX11, ELF4, RHOG, CASP4, DTX3L, HLA-C,
TLR8, THEMIS2, ADCY7, PACS1, MAN2B1, NLRC5, TMEM127, MYO1F, EFHD2, CSK, ARHGEF1, IRF1, PARVG, MX2, TMC6, LGALS9, PRKCD, GBP2, STXBP2, RNF166, NCF2, SPI1, CCDC88B, SASH3, HLA-E,
MPEG1, NCF1, LRRC25, DOCK8, AOAH, TGFB1, ARHGAP30, NBEAL2, CYBA, NCF1C, IL17RA, SECTM1, SUN2, LAPTM5, DEF6, AKNA, GRK2, BTN3A1, PLEKHO2, APOL3, ALOX5, LRCH4, PTPRC, SIPA1, XPO6
